# GOBP_REGULATION_OF_SCHWANN_CELL_MIGRATION

Organism: Mus musculus
Source: MSigDB 2026.2.Mm, GO biological process

regulation of Schwann cell migration

Members (10):
- Tiam1 (T cell lymphoma invasion and metastasis 1)
- Ntm (neurotrimin)
- Fgf9 (fibroblast growth factor 9)
- Fas (Fas cell surface death receptor)
- Grin1 (glutamate receptor, ionotropic, NMDA1 (zeta 1))
- Vim (vimentin)
- Cers2 (ceramide synthase 2)
- Fubp1 (far upstream element (FUSE) binding protein 1)
- Ptprz1 (protein tyrosine phosphatase receptor type Z, polypeptide 1)
- Lrp1 (low density lipoprotein receptor-related protein 1)

Exact source: GO:1900147
